Organism: Rattus norvegicus
Source: Gene Ontology annotations
Aspect: biological process
Evidence codes: IEA electronic annotation; ISO sequence orthology

Genes annotated directly (2):
- Lcat (lecithin cholesterol acyltransferase): involved in, IEA; ISO
- Mir144 (microRNA 144): involved in, ISO

Further genes annotated to more specific terms (3):
Abca1 Nr1h2 Pltp

GO term: regulation of high-density lipoprotein particle assembly
Any process that modulates the frequency, rate, or extent of high-density lipoprotein particle assembly. High-density lipoprotein particle assembly is the aggregation and arrangement of proteins and lipids to form a high-density lipoprotein particle.
Identifier: GO:0090107
Parent terms: is a regulation of protein-containing complex assembly; is a regulation of multicellular organismal process
Regulates: regulates high-density lipoprotein particle assembly
Child terms with annotated genes: positive regulation of high-density lipoprotein particle assembly (3)
